# CACNG7 IDG ionchannel ARCHS4 coexpression

Organism: Homo sapiens
Source: Enrichr library ARCHS4 IDG Coexp
Set type: genes whose expression correlates most with the named gene across public RNA-seq samples
Resource: http://amp.pharm.mssm.edu/archs4

Genes (299):
ABCA2, ADAM11, ADCY1, ADGRB1, ADGRB2, ADGRL1, ADORA1, AGAP1, AGAP2, AK5, ANKRD24, APBA1, APBA2, APBB1, APC2, APLP1, APP, ARHGDIG, ARHGEF25, ARHGEF4, ARNT2, ASPHD1, ASPNAT, ASTN1, ATP1A3,
ATP1B2, ATP2B2, ATP2B3, ATP6V1G2, ATP9A, B3GAT1, B4GALNT4, B4GAT1, BASP1, BRSK1, BRSK2, BSN, C14orf132, CA11, CABP1, CACNG8, CADM3, CADM4, CALM3, CALY, CAMK2A, CAMK2B, CAMK2N1, CAMKK2, CASKIN1,
CBLN1, CCK, CCNI, CDH22, CDK5R1, CDK5R2, CELF3, CELSR2, CELSR3, CEND1, CERS1, CHD5, CHN1, CHRM1, CHST1, CLIP2, CLIP3, CLSTN1, CLSTN3, CNTFR, CNTNAP1, CORO2B, CPLX1, CPLX2, CRTC1,
CSPG5, CTIF, CTNNA2, CTNND2, CTXN1, DAB2IP, DCLK1, DCLK2, DDN, DIRAS1, DIRAS2, DLG4, DLGAP1, DNAJB2, DNAJC6, DNM1, DOCK3, DPYSL3, DUSP8, DYNLL2, ELAVL3, ENHO, ENO2, EPB41L1, FAIM2,
FAM131B, FAM163B, FAM168A, FAM171A2, FAM219A, GABBR1, GABRA1, GABRA6, GABRD, GALNT17, GDF1, GDI1, GNAO1, GNB1, GPR162, GPRC5B, GRIK5, GRIN1, GRIN2C, GRM4, HAPLN4, HCN2, HPCA, HPCAL4, HTR5A,
IDS, IGLON5, IGSF8, IQSEC3, JPH3, JPH4, KBTBD11, KCNH3, KCNJ4, KCNJ9, KCNQ2, KCNT1, KIAA0513, KIF1A, KIF1B, KIF3C, KIF5A, KIF5C, KLC2, KNDC1, LGI3, LHFPL4, LINGO1, LLGL1, LMO4,
LMTK1, LMTK3, LRRC4B, LYNX1, MAG, MAP1A, MAP3K10, MAPK4, MAPK8IP1, MAPK8IP2, MAPK8IP3, MAPRE3, MAPT, MARCKSL1, MCF2L, MEGF8, MGAT3, MGAT5B, MT-ND3, MT3, MTSS2, MTURN, NACAD, NAP1L2, NAPB,
NCAM1, NCAN, NCDN, NCS1, NDFIP1, NDRG2, NDRG4, NGEF, NLGN2, NMNAT2, NPTX1, NPTXR, NRGN, NRXN2, NSG2, NXPH3, NYAP1, OLFM1, OLFM2, PACS2, PACSIN1, PALM, PAQR6, PDXP, PEBP1,
PGBD5, PHF24, PHYHIP, PIANP, PIP4K2B, PIP5K1C, PKD1, PLEKHB1, PNMA8B, PPFIA3, PPFIA4, PPP2R2C, PRKAR1B, PRR36, PRRT1, PRRT2, PSD, PSD2, PTGDS, PTPRS, RAB3A, RAB6B, RAPGEF4, RBFOX1, RCOR2,
REEP2, RGMA, RHBDL3, RIMS3, RIMS4, RNF112, RP5-1187M17.10, RPH3A, RUNDC3A, SBK1, SCAMP5, SCD5, SCN2B, SDC3, SEPTIN3, SEPTIN4, SEPTIN5, SEZ6L2, SHC3, SLC12A5, SLC17A7, SLC22A17, SLC25A22, SLC25A23, SLC6A17,
SLC6A7, SLC8A2, SMIM10L2A, SNAP25, SNAP91, SNCB, SNN, SNPH, SPTAN1, SPTBN4, SRCIN1, STMN3, STX1B, STXBP1, SULT4A1, SV2A, SV2B, SYN1, SYN2, SYNGR1, SYNGR3, SYP, SYT1, SYT11, TAFA5,
TCEAL2, TCEAL6, TEX29, THRA, TMEM130, TMEM151A, TMEM151B, TMEM178A, TMEM59L, TPPP, TSPAN7, TTBK1, TUBB4A, UBE2QL1, UNC13A, UNC5A, VAMP2, VANGL2, VSNL1, VXN, WASF3, YWHAG, YWHAH, ZIC1
